Organism: Saccharomyces cerevisiae S288C
Source: Saccharomyces Genome Database phenotype annotations

Genes whose perturbation gives this phenotype (2):
- BIO4 (dethiobiotin synthase): null, classical genetics PMID:10333520
- BIO5 (Bio5p): null, classical genetics PMID:10333520

Phenotype: resistance to chemicals: decreased (7,8-diaminononanoic acid)
Parent terms: is a resistance to chemicals: decreased
